Organism: Homo sapiens
Source: miEAA, miRTarBase mature

microRNAs (57):
hsa-miR-1273h-5p, hsa-miR-1470, hsa-miR-196a-3p, hsa-miR-214-5p, hsa-miR-24-3p, hsa-miR-30b-3p, hsa-miR-30c-1-3p, hsa-miR-30c-2-3p, hsa-miR-3122, hsa-miR-3145-3p, hsa-miR-3197, hsa-miR-3619-3p, hsa-miR-3675-3p, hsa-miR-3689a-3p, hsa-miR-3689a-5p, hsa-miR-3689b-3p, hsa-miR-3689b-5p, hsa-miR-3689c, hsa-miR-3689e, hsa-miR-3689f, hsa-miR-383-3p, hsa-miR-3913-5p, hsa-miR-3940-3p, hsa-miR-4284, hsa-miR-4446-5p,
hsa-miR-4457, hsa-miR-4499, hsa-miR-450a-1-3p, hsa-miR-4649-3p, hsa-miR-4667-3p, hsa-miR-4670-5p, hsa-miR-4684-5p, hsa-miR-4755-5p, hsa-miR-4781-3p, hsa-miR-5006-3p, hsa-miR-519d-5p, hsa-miR-548c-3p, hsa-miR-591, hsa-miR-642a-5p, hsa-miR-6513-5p, hsa-miR-6514-3p, hsa-miR-6731-5p, hsa-miR-6765-5p, hsa-miR-6771-3p, hsa-miR-6779-5p, hsa-miR-6780a-5p, hsa-miR-6788-5p, hsa-miR-6811-3p, hsa-miR-6816-3p, hsa-miR-6847-3p,
hsa-miR-6857-3p, hsa-miR-6878-5p, hsa-miR-7851-3p, hsa-miR-7977, hsa-miR-8085, hsa-miR-873-3p, hsa-miR-887-5p

microRNA set: SCUBE3
